# regulation of establishment of cell polarity

Organism: Arabidopsis thaliana
Source: Gene Ontology annotations
Aspect: biological process
Evidence codes: IMP mutant phenotype

Any process that modulates the frequency, rate or extent of establishment of cell polarity.

Genes annotated directly (5):
- PIP5K3 (1-phosphatidylinositol-4-phosphate 5-kinase 3): acts upstream of or within, IMP PMID:27251533
- ESP: acts upstream of or within, IMP PMID:23898031
- D6PK (D6 protein kinase): acts upstream of or within, IMP PMID:27251533
- DL1 (dynamin-like protein): acts upstream of or within, IMP PMID:27251533
- DL3 (dynamin-like 3): acts upstream of or within, IMP PMID:27251533

Identifier: GO:2000114
Synonyms: regulation of cell polarization
Parent terms: is a regulation of establishment or maintenance of cell polarity
Regulates: regulates establishment of cell polarity
